# Cobimetinib

Organism: Homo sapiens
Source: Enrichr library MAGMA Drugs and Diseases
Set type: genes mapped to variants associated with a trait
Resource: https://github.com/nybell/drugsets/tree/main/DATA/GENESETS

Genes (14):
- ARAF (A-Raf proto-oncogene, serine/threonine kinase)
- BRAF (B-Raf proto-oncogene, serine/threonine kinase)
- KRAS (KRas proto-oncogene, GTPase)
- MAP2K1 (mitogen-activated protein kinase kinase 1)
- MAP2K2 (mitogen-activated protein kinase kinase 2)
- MAP2K3 (mitogen-activated protein kinase kinase 3)
- MAP2K4 (mitogen-activated protein kinase kinase 4)
- MAP2K5 (mitogen-activated protein kinase kinase 5)
- MAP2K6 (mitogen-activated protein kinase kinase 6)
- MAP2K7 (mitogen-activated protein kinase kinase 7)
- NF1 (neurofibromin 1)
- NRAS (NRAS proto-oncogene, GTPase)
- PIK3CA (phosphatidylinositol-4,5-bisphosphate 3-kinase catalytic subunit alpha)
- RAF1 (Raf-1 proto-oncogene, serine/threonine kinase)
